Organism: Xenopus tropicalis
Source: Alliance of Genome Resources disease annotations
Evidence codes: IEA electronic annotation

Associated genes (5):
- LOC100489252 (thiamine transporter 2): implicated via orthology, IEA based on folt-2 (Cel)
- slc19a1 (solute carrier family 19 (folate transporter), member 1): implicated via orthology, IEA based on folt-2 (Cel)
- slc19a2 (solute carrier family 19 member 2): implicated via orthology, IEA based on SLC19A2 (Hsa), Slc19a2 (Mmu), folt-2 (Cel)
- slc19a3.3 (solute carrier family 19, member 3 gene 3): implicated via orthology, IEA based on folt-2 (Cel)
- slc19a3.4 (solute carrier family 19 member 3 gene 4): implicated via orthology, IEA based on folt-2 (Cel)

Disease: thiamine-responsive megaloblastic anemia syndrome
A syndrome that is characterized by megaloblastic anemia, non-type I diabetes mellitus, and sensorineural deafness where the anemia and sometimes diabetes is repsonsive to high doses of thiamine, and that has material basis in homozygous mutation in the solute carrier family 19 member 2 (SLC19A2) gene on chromosome 1q24.
Identifier: DOID:0090117
Synonyms: Abboud syndrome; Rogers syndrome; SLC19A2-RELATED CONDITION; thiamine metabolism dysfunction syndrome 1; thiamine metabolism dysfunction syndrome 1 (megaloblastic anemia, diabetes mellitus, and deafness type); thiamine-responsive anaemia syndrome
Parent terms: is a autosomal recessive disease; is a thiamine deficiency disease; is a sensorineural hearing loss; is a megaloblastic anemia; is a syndrome; is a diabetes mellitus
